# hormone activity

Organism: Rattus norvegicus
Source: Gene Ontology annotations
Aspect: molecular function
Evidence codes: IBA biological aspect of ancestor; IDA direct assay; IEA electronic annotation; IMP mutant phenotype; ISO sequence orthology; ISS sequence or structural similarity; TAS traceable author statement

The action characteristic of a hormone, any substance formed in very small amounts in one specialized organ or group of cells and carried (sometimes in the bloodstream) to another organ or group of cells in the same organism, upon which it has a specific regulatory action. The term was originally applied to agents with a stimulatory physiological action in vertebrate animals (as opposed to a chalone, which has a depressant action). Usage is now extended to regulatory compounds in lower animals and plants, and to synthetic substances having comparable effects; all bind receptors and trigger some biological process.

Genes annotated directly (37):
- Gh1 (growth hormone 1): enables, IDA PMID:17258692; IEA; IBA
- Gdf15 (growth differentiation factor 15): enables, ISS; ISO
- Ghrl (ghrelin and obestatin prepropeptide): enables, IDA PMID:17109695; IEA
- Prl (prolactin): enables, TAS PMID:12193569; IEA; IBA
- Rln1 (relaxin 1): enables, TAS PMID:11830674; IEA
- Tshb (thyroid stimulating hormone subunit beta): enables, TAS PMID:3027091; IEA; IBA
- Sst (somatostatin): enables, TAS PMID:2861199; IEA
- Prl3c1 (prolactin family 3, subfamily C, member 1): enables, TAS PMID:10471365; IEA; IBA
- Gcg (glucagon): enables, IMP PMID:11557638; IDA PMID:12960094; TAS PMID:6548696; IEA; 2 more
- Nppc (natriuretic peptide C): enables, IDA PMID:12746286; IEA; IBA; ISO
- Prl2b1 (prolactin family 2, subfamily B, member 1): enables, TAS PMID:10471365; IEA; IBA
- Agt (angiotensinogen): enables, IDA PMID:8348686; ISO
- Prlh (prolactin releasing hormone): enables, TAS PMID:12619141; IEA
- Vip (vasoactive intestinal peptide): enables, IDA PMID:9603988; IEA; ISO
- Reg3a (regenerating islet-derived 3 alpha): enables, IBA
- Reg1a (regenerating family member 1 alpha): enables, IBA
- Metrnl (meteorin-like, glial cell differentiation regulator): enables, ISS; IBA; IEA; ISO
- Pth (parathyroid hormone): enables, IMP PMID:11604398; IEA; ISS; IBA; 1 more
- Lep (leptin): enables, IDA PMID:9070213; IEA; IBA; ISO
- Bglap (bone gamma-carboxyglutamate protein): enables, ISS; ISO
- Apela (apelin receptor early endogenous ligand): enables, ISS
- Agrp (agouti related neuropeptide): enables, TAS PMID:15725416
- Iapp (islet amyloid polypeptide): enables, TAS PMID:15130879; IDA PMID:35324283; IEA
- Nppa (natriuretic peptide A): enables, TAS PMID:11751587; IDA PMID:12608696; IEA; IBA
- Gast (gastrin): enables, IDA PMID:12388195; IEA; IBA; ISO
- Ccn3 (cellular communication network factor 3): enables, ISS; ISO
- Pthlh (parathyroid hormone-like hormone): enables, IDA PMID:3175653; IEA; IBA; ISO
- Apln (apelin): enables, IEA; ISS
- Rln3 (relaxin 3): enables, TAS PMID:14522968; IEA
- Erfe (erythroferrone): enables, ISS; IBA; IEA; ISO
- Prl5a1 (prolactin family 5, subfamily A, member 1): enables, TAS PMID:10471365; IEA; IBA
- Sct (secretin): enables, IDA PMID:19805236; IEA
- Retn (resistin): enables, TAS PMID:14644422; IEA; IBA; ISO
- Metrn (meteorin, glial cell differentiation regulator): enables, IBA
- Adm2 (adrenomedullin 2): enables, TAS PMID:14615490; IBA; IEA; ISO
- Cck (cholecystokinin): enables, IDA PMID:15890776; IEA
- Igf1 (insulin-like growth factor 1): enables, IDA PMID:16083987; IEA; IBA; ISO

Genes annotated directly: enables, IEA (35):
Adcyap1, Col7a1, Cort, Crh, Gal, Galp, Ghrh, Gip, Gnrh1, Gpha2, Gphb5, Igf2, Inhba, Inhbc, Inhbe, Insl6, LOC134482775, Npy, Ppy, Prl2c1, Prl3a1, Prl3d1, Prl3d1l2, Prl5a2, Prl7a4,
Prl8a2, Prl8a3, Pyy, Retnlb, Stc1, Stc2, Thpol1, Ucn, Ucn2, Ucn3

Genes annotated directly: enables, IEA; ISO (7):
Bmp10 Calca Calcb Cga Enho Insl3 Ostn

Genes annotated directly: enables, IBA; IEA; ISO (5):
- C1qtnf12 (C1q and TNF related 12)
- C1qtnf9 (C1q and TNF related 9)
- Edn1 (endothelin 1)
- Fbn1 (fibrillin 1)
- Reg3g (regenerating family member 3 gamma)

Genes annotated directly: enables, ISO (7):
Crhr2, Avp, Tor2a, Fbn2, Adipoq, Kng1, Chlsn

Genes annotated directly: enables, IEA; IBA (20):
Fshb, Ins1, Lhb, Nppb, Prl2a1, Prl3b1, Prl3d1l1, Prl3d4, Prl4a1, Prl6a1, Prl7a3, Prl7b1, Prl7c1, Prl7d1, Prl8a4, Prl8a5, Prl8a7, Prl8a9, Retnla, Retnlg

Genes annotated directly: enables, IEA; IBA; ISO (4):
- Adm (adrenomedullin)
- Ins2 (insulin 2)
- Epo (erythropoietin)
- Pomc (proopiomelanocortin)

Genes annotated directly: enables, IBA; ISO (5):
- Angptl8 (angiopoietin-like 8)
- Edn2 (endothelin 2)
- Edn3 (endothelin 3)
- Hamp (hepcidin antimicrobial peptide)
- Reg3b (regenerating family member 3 beta)

Further genes annotated to more specific terms (15):
- Hcrt (hypocretin neuropeptide precursor)
- Tac1 (tachykinin, precursor 1)
- Asip (agouti signaling protein)
- Trh (thyrotropin releasing hormone)
- Oxt (oxytocin/neurophysin I prepropeptide)
- Ecrg4 (ECRG4 augurin precursor)
- Nmb (neuromedin B)
- Spx (spexin hormone)
- Vgf (VGF nerve growth factor inducible)
- Pmch (pro-melanin-concentrating hormone)
- Qrfp (pyroglutamylated RFamide peptide)
- Npff (neuropeptide FF-amide peptide precursor)
- Grp (gastrin releasing peptide)
- Nts (neurotensin)
- Cartpt (CART prepropeptide)

Identifier: GO:0005179
Parent terms: is a receptor ligand activity
Child terms with annotated genes: gonadotropin hormone-releasing hormone activity (1); neuropeptide hormone activity (29); thyrotropin-releasing hormone activity (1); pituitary adenylate cyclase activating polypeptide activity (1); growth hormone-releasing hormone activity (2); follicle-stimulating hormone activity (2); corticotropin-releasing hormone activity (2); melanin-concentrating hormone activity (1); digestive hormone activity (1); growth hormone activity (1)
